CCR4-NOT complex
Schizosaccharomyces pombe, Gene Ontology annotations

The Ccr4-Not complex is an eukaryotically conserved deadenylase that can initiate cytoplasmic mRNA decay, and reduce translation by releasing poly(A)-binding protein (Pab1/PABPC1). Ccr4-Not contains seven core subunits, including two poly(A)-specific exonucleases, Ccr4/CNOT6/CNOT6L and Caf1/Pop2/CNOT7/CNOT8.

Identifier: GO:0030014
Parent terms: is a intracellular protein-containing complex
Child terms with annotated genes: CCR4-NOT core complex (8)
Aspect: cellular component
Evidence codes: IBA biological aspect of ancestor; IDA direct assay; IEA electronic annotation

Genes annotated directly (7):
- caf1 (CCR4-NOT core DEDD family RNase subunit Caf1): part of, IDA PMID:27851962; IEA
- mot2 (CCR4-Not complex subunit Mot2): part of, IDA PMID:27851962; IEA; IBA
- ccr4 (CCR4-Not complex subunit Ccr4): part of, IDA PMID:27851962; IBA
- not1 (CCR4-Not complex subunit Not1): part of, IDA PMID:27851962
- not3 (CCR4-Not complex subunit Not3/5): part of, IDA PMID:27851962
- rcd1 (CCR4-NOT complex subunit Rcd1): part of, IDA PMID:27851962; IEA
- not2 (CCR4-Not complex subunit Not2): part of, IDA PMID:27851962

Further genes annotated to more specific terms (1):
not11
